Organism: Homo sapiens
Source: Harmonizome dataset GO Molecular Function Annotations 2015
Set type: molecular function

Genes (15):
- PIK3C2A (phosphatidylinositol-4-phosphate 3-kinase catalytic subunit type 2 alpha)
- PIP5K1C (phosphatidylinositol-4-phosphate 5-kinase type 1 gamma)
- PIK3CD (phosphatidylinositol-4,5-bisphosphate 3-kinase catalytic subunit delta)
- PIP5K1B (phosphatidylinositol-4-phosphate 5-kinase type 1 beta)
- PIK3C2B (phosphatidylinositol-4-phosphate 3-kinase catalytic subunit type 2 beta)
- PIP4K2A (phosphatidylinositol-5-phosphate 4-kinase type 2 alpha)
- PIK3CA (phosphatidylinositol-4,5-bisphosphate 3-kinase catalytic subunit alpha)
- PIP5KL1 (phosphatidylinositol-4-phosphate 5-kinase like 1)
- PIP4K2C (phosphatidylinositol-5-phosphate 4-kinase type 2 gamma)
- PIK3CB (phosphatidylinositol-4,5-bisphosphate 3-kinase catalytic subunit beta)
- PIP5K1A (phosphatidylinositol-4-phosphate 5-kinase type 1 alpha)
- PIK3CG (phosphatidylinositol-4,5-bisphosphate 3-kinase catalytic subunit gamma)
- PIK3C2G (phosphatidylinositol-4-phosphate 3-kinase catalytic subunit type 2 gamma)
- PIKFYVE (phosphoinositide kinase, FYVE-type zinc finger containing)
- PIP4K2B (phosphatidylinositol-5-phosphate 4-kinase type 2 beta)

Set: phosphatidylinositol phosphate kinase activity
Catalysis of the reaction: ATP + a phosphatidylinositol phosphate = ADP + a phosphatidylinositol bisphosphate. (Gene Ontology, GO_0016307)
Link: http://amigo.geneontology.org/amigo/term/GO:0016307
